microRNA set: negative regulation of brown fat cell differentiation (GO:1903444)
Species: Homo sapiens
Database: miEAA, GO Annotations mature

microRNAs (1):
hsa-miR-128-3p
